3-hydroxyacyl-CoA dehydratase activity
Candida albicans SC5314, Gene Ontology annotations

Catalysis of the reaction: a 3-hydroxy-fatty acyl-CoA = a (2E)-enoyl-CoA + H2O.

Identifier: GO:0018812
Parent terms: is a enoyl-CoA hydratase activity
Aspect: molecular function
Evidence codes: IBA biological aspect of ancestor

Genes annotated directly (3):
- CAALFM_C703040WA (uncharacterized protein): enables, IBA
- CAALFM_C703050WA (enoyl-CoA hydratase): enables, IBA
- CAALFM_CR05140WA (uncharacterized protein): enables, IBA
